# hsa00510 N Glycan biosynthesis

Organism: Homo sapiens
Source: miEAA, miRWalk Pathways mature

microRNAs (71):
- hsa-miR-10a-5p
- hsa-miR-502-3p
- hsa-miR-18a-5p
- hsa-miR-320a-3p
- hsa-miR-1296-5p
- hsa-miR-24-3p
- hsa-miR-769-5p
- hsa-miR-330-5p
- hsa-miR-181a-5p
- hsa-miR-18b-5p
- hsa-miR-215-5p
- hsa-miR-378a-5p
- hsa-miR-16-5p
- hsa-miR-328-3p
- hsa-miR-375-3p
- hsa-miR-98-5p
- hsa-miR-96-5p
- hsa-miR-23b-3p
- hsa-miR-18a-3p
- hsa-miR-128-3p
- hsa-let-7g
- hsa-miR-181b-5p
- hsa-miR-30d-5p
- hsa-let-7a-5p
- hsa-miR-484
- hsa-miR-25-3p
- hsa-miR-103a-3p
- hsa-miR-20a-5p
- hsa-let-7b-5p
- hsa-miR-10b-5p
- hsa-let-7e-5p
- hsa-miR-335-5p
- hsa-miR-124-3p
- hsa-miR-30c-5p
- hsa-miR-26b-5p
- hsa-miR-100-5p
- hsa-miR-133a-3p
- hsa-miR-19b-3p
- hsa-miR-149-5p
- hsa-miR-34a-5p
- hsa-miR-30a-5p
- hsa-let-7i
- hsa-miR-17-5p
- hsa-miR-122-5p
- hsa-miR-221-3p
- hsa-miR-93-3p
- hsa-miR-3619-5p
- hsa-miR-192-5p
- hsa-miR-26a-5p
- hsa-miR-222-3p
- hsa-miR-1-3p
- hsa-miR-324-3p
- hsa-miR-155-5p
- hsa-miR-15b-5p
- hsa-miR-93-5p
- hsa-miR-615-3p
- hsa-miR-125b-5p
- hsa-miR-23a-3p
- hsa-miR-130b-3p
- hsa-let-7i-5p
- hsa-miR-92a-3p
- hsa-let-7d
- hsa-miR-142-3p
- hsa-miR-423-3p
- hsa-let-7e
- hsa-miR-1229-3p
- hsa-miR-7-5p
- hsa-miR-877-3p
- hsa-miR-324-5p
- hsa-miR-107
- hsa-miR-21-5p
